GO term: spot adherens junction
Species: Homo sapiens
Database: Gene Ontology annotations
Description: A small cell-cell adherens junction assembled during the cellularization stage of insect embyrogenesis; spot adherens junctions later fuse to form the zonula adherens.
Identifier: GO:0005914
Synonyms: punctum adherens
Parent terms: is a adherens junction
Aspect: cellular component
Evidence codes: IDA direct assay

Genes annotated directly (1):
- PGM5 (phosphoglucomutase 5): located in, IDA PMID:8175905
